# PIK3CG

Organism: Homo sapiens
Source: Harmonizome dataset KEA Substrates of Kinases
Set type: kinase
Association: substrate-kinase associations from low-throughput or high-throughput phosphoproteomics data
Measurement: association by data aggregation

phosphatidylinositol-4,5-bisphosphate 3-kinase, catalytic subunit gamma. This gene encodes a protein that belongs to the pi3/pi4-kinase family of proteins. The gene product is an enzyme that phosphorylates phosphoinositides on the 3-hydroxyl group of the inositol ring. It is an important modulator of extracellular signals, including those elicited by E-cadherin-mediated cell-cell adhesion, which plays an important role in maintenance of the structural and functional integrity of epithelia. In addition to its role in promoting assembly of adherens junctions, the protein is thought to play a pivotal role in the regulation of cytotoxicity in NK cells. The gene is located in a commonly deleted segment of chromosome 7 previously identified in myeloid leukemias. Several transcript variants encoding the same protein have been found for this gene. [provided by RefSeq, Sep 2013] (NCBI Entrez Gene Database, 5294)

Genes (18):
CD28 EPHA8 GAB1 GRB2 GRK2 GSN HRAS IL6ST KRAS LYN NOTCH1 PIK3C2G PIK3CG PIK3R5 PTPN11 SEC14L2 SMPD2 TPM2

Link: http://www.ncbi.nlm.nih.gov/gene/5294
